GO0032330 regulation of chondrocyte differentiation
Homo sapiens, miEAA, miRWalk GO mature

microRNAs (10):
- hsa-miR-372-3p
- hsa-miR-21-5p
- hsa-miR-335-5p
- hsa-miR-302d-3p
- hsa-miR-1-3p
- hsa-miR-155-5p
- hsa-miR-26a-5p
- hsa-miR-124-3p
- hsa-miR-99b-5p
- hsa-miR-26b-5p
